Organism: Mus musculus
Source: TFLink, small- and large-scale evidence

Targets (2051):
1700018B08Rik, 1700056E22Rik, 2200002J24Rik, 2210418O10Rik, 2610008E11Rik, 2610318N02Rik, 3300002I08Rik, 4930469K13Rik, 4930550C14Rik, 4933424G06Rik, 4933427D06Rik, 8030474K03Rik, 9430015G10Rik, A430033K04Rik, A930002H24Rik, AA474408, Aamp, Aars1, Aasdhppt, Abat, Abca7, Abcb6, Abce1, Abcf2, Abhd17b,
Abhd2, Abhd8, Abl1, Abtb2, Acaa1b, Acat2, Acbd4, Acin1, Aco2, Acot8, Acot9, Acox1, Actb, Actl6a, Actn1, Actn3, Actr1b, Acyp1, Adad2, Adam9, Adamts17, Add1, Adnp2, Aen, Agbl5,
Agfg2, Agpat1, Agpat5, AI987944, Aimp2, Airim, Ak2, Akap11, Akap13, Akap8, Akap8l, Akr1b1, Akr1e1, Aktip, Aldh1l1, Aldh3a2, Aldh4a1, Aldh6a1, Alg10, Alg12, Alkbh3, Alkbh5, Alkbh6, Alkbh7, Amd1,
Amot, Anapc10, Anapc15, Anapc5, Ank3, Ankhd1, Ankrd12, Ankrd16, Ankrd27, Ankrd37, Ankrd39, Ankrd50, Ankrd52, Ankrd54, Ankzf1, Anp32a, Anp32e, Anxa6, Ap2a1, Ap2s1, Ap3d1, Ap3m1, Ap3m2, Ap4m1, Apc2,
Apex1, Aph1c, Aplp2, Araf, Arf2, Arfgap2, Arhgap19, Arhgap21, Arhgap26, Arhgap35, Arhgap4, Arhgef10, Arid3b, Arid4a, Arid4b, Arid5a, Arl13b, Arl15, Arl16, Arl2, Arl4d, Arl6ip1, Arl6ip6, Armc1, Armcx2,
Arrdc3, Arrdc4, Arvcf, Arx, Asf1b, Ash2l, Asph, Asphd1, Aspm, Atad2, Atf4, Atf5, Atf6b, Atf7, Atf7ip, Atf7ip2, Atg2a, Atg9a, Atm, Atoh1, Atp5f1b, Atp5f1e, Atp5if1, Atp5mc1, Atp5mk,
Atp5pd, Atp6ap1, Atp6ap2, Atp6v1e1, Atpaf2, Atrx, Atxn2l, AU040320, AU041133, Aurka, Aurkb, Avpi1, Bahcc1, Baz1b, Bbs12, Bbx, BC025920, BC051142, Bcas1, Bckdhb, Bcl10, Bcl2l1, Bet1l, Bicd2, Bicdl1,
Bivm, Blm, Bloc1s1, Bloc1s3, Bmal1, Bmp6, Bora, Borcs6, Bpgm, Brca1, Brd2, Brd8, Brdt, Brinp2, Brip1, Brms1l, Brpf3, Brsk2, Bsdc1, Btbd18, Btg1, Btn2a2, Bub1, Bud23, C730034F03Rik,
Ca3, Cab39l, Cabin1, Cables2, Cabp1, Cabyr, Cacna1g, Cadm2, Calm1, Calm2, Calm3, Calr, Calr3, Camta1, Cand1, Canx, Cap1, Capn10, Capns1, Capsl, Casp2, Casp8ap2, Cat, Cblb, Cbx5,
Cbx7, Ccdc102a, Ccdc146, Ccdc148, Ccdc167, Ccdc186, Ccdc191, Ccdc30, Ccdc51, Ccdc61, Ccdc66, Ccdc85c, Cchcr1, Ccl25, Ccnb2, Ccnd2, Ccnf, Ccng1, Ccng2, Ccnk, Ccnl2, Ccnyl1, Cct3, Cct7, Cd74,
Cdan1, Cdc14b, Cdc20, Cdc23, Cdc25a, Cdc25c, Cdc45, Cdc6, Cdca3, Cdca5, Cdca8, Cdh1, Cdk16, Cdk19, Cdk2ap2, Cdk5r2, Cdk5rap3, Cdkl2, Cdkl5, Cdkn2d, Cdkn3, Cdnf, Cdr2, Cds2, Cdv3,
Cecr2, Cela2a, Celf6, Cenpa, Cenpe, Cenpf, Cenpk, Cenpl, Cenpx, Cep131, Cep152, Cep164, Cep192, Cep20, Cep41, Cep44, Cep57, Cep68, Cep85, Cep89, Cep95, Cetn2, Cetn3, Cetn4, Cfap161,
Cfap184, Cfap36, Cfdp1, Cflar, Cggbp1, Chac1, Chaf1a, Chchd2, Chchd2l2, Chchd3, Chchd6, Chchd7, Chd2, Chd6, Chd8, Chek2, Chfr, Chit1, Chka, Chkb, Chp1, Chpf, Chst12, Chtf18, Ciart,
Cic, Cirbp, Cish, Cit, Cited4, Ckap2l, Ckap5, Ckb, Cks1b, Cks2, Cldn5, Clspn, Clstn3, Cmklr1, Cndp2, Cnep1r1, Cnnm2, Cnot1, Cnot3, Cnot6, Cnpy3, Cntd1, Cntn1, Cntrl, Coa3,
Coa6, Cog2, Col5a3, Commd10, Cops4, Cops7b, Copz1, Coq10b, Coq6, Coq7, Coq8a, Coq8b, Cotl1, Cox14, Cox6a1, Cox6b2, Cpd, Cptp, Cracd, Cramp1, Creb3l2, Creb3l3, Crebl2, Crebrf, Creld1,
Creld2, Cript, Crlf2, Cry2, Cryzl1, Cse1l, Csnk1g1, Cstad, Cstf1, Cstf3, Ctf1, Cth, Ctnnbl1, Ctnnd1, Ctsl, Cttnbp2nl, Cul4b, Cul5, Cuta, Cwc15, Cyb5a, Cyb5b, Cyb5rl, Cycs, Cyld,
Cyp2u1, Cyth2, D3Ertd751e, Dach2, Dapk3, Dars2, Dazl, Dbi, Dbp, Dbt, Dcaf1, Dcaf15, Dcaf6, Dcaf7, Dcakd, Dcbld2, Dclre1c, Dcp2, Dctd, Dctn2, Dctn3, Dctn5, Dctpp1, Dcun1d4, Dcxr,
Ddb1, Ddias, Ddit3, Ddit4, Ddost, Ddx10, Ddx19b, Ddx39a, Ddx41, Ddx50, Depdc1a, Depdc1b, Derl2, Derl3, Desi2, Dexi, Dhcr24, Dhcr7, Dhodh, Dhtkd1, Dhx16, Dhx29, Diaph3, Dicer1, Dlgap5,
Dlx1, Dlx6, Dmac2l, Dmrt2, Dmrtc2, Dmwd, Dnaaf3, Dnah6, Dnai3, Dnai4, Dnaja3, Dnajb11, Dnajb3, Dnajb4, Dnajb5, Dnajb9, Dnajc30, Dnajc4, Dnajc7, Dnm2, Dnpep, Dolpp1, Dpf3, Dph2, Dpp3,
Dpp9, Drc10, Drc3, Drosha, Dspp, Dtl, Dusp10, Dusp6, Dusp7, Dxo, Dynll1, Dynlrb1, Dyrk1a, Dyrk1b, E2f2, E2f3, E2f8, Eaf2, Ebp, Ecsit, Ect2, Edem3, Eef1akmt1, Eef1g, Efcab11,
Efcab14, Ehbp1, Ehd4, Eif1, Eif2ak1, Eif2ak3, Eif3f, Eif4a1, Eif4e, Eif4g2, Eif5, Elac2, Elavl1, Elavl2, Elk1, Ell2, Elmo2, Eloc, Elof1, Elovl5, Elovl6, Elp4, Emc6, Emd, Eml2,
Engase, Eno1, Enox2, Enpp5, Ensa, Entpd1, Entpd7, Epb41, Epg5, Epha7, Ephb1, Ephb3, Ephb4, Epm2aip1, Epop, Ercc2, Ercc6l, Ercc8, Erg28, Eri1, Eri3, Esco2, Esrrg, Ess2, Esyt1,
Etaa1, Etf1, Etfa, Etfb, Etv4, Etv5, Evi5l, Exoc1, Exoc4, Exog, Exosc1, Exosc2, Extl1, Ezh2, F11r, Faap24, Fads2, Fahd1, Fam111a, Fam117a, Fam117b, Fam161a, Fam161b, Fam162a, Fam185a,
Fam204a, Fam222b, Fam228b, Fam32a, Fam72a, Fam76a, Fam76b, Fanca, Fancf, Far1, Fastkd3, Fbh1, Fbxl2, Fbxl20, Fbxo16, Fbxo24, Fbxo25, Fbxo45, Fbxo46, Fbxo5, Fdft1, Fdps, Fdxr, Fgd6, Fh1,
Fhit, Ficd, Fimp1, Fkbp14, Fkbp2, Fkbp5, Fkbp7, Fkbp8, Flad1, Flvcr1, Flywch1, Fmn1, Fmnl3, Fnbp4, Foxc2, Foxred1, Fpgs, Frem2, Frmd5, Fryl, Fth1, Ftl1, Fubp1, Fut8, Fxr2,
Fyn, G3bp1, G3bp2, Gadd45b, Gadd45g, Galr3, Galt, Gan, Ganab, Gart, Gas1, Gas2, Gatad2a, Gatad2b, Gatd3a, Gbf1, Gcat, Gcdh, Gch1, Gcn1, Gcsh, Gdap2, Gdi2, Get3, Get4,
Ggct, Ggnbp1, Ggps1, Ghitm, Gid4, Gins1, Gins2, Gins4, Gla, Glcci1, Glce, Gldc, Gle1, Glo1, Glrx5, Gls, Gls2, Glul, Glyr1, Gm10644, Gm10778, Gm11992, Gm12258, Gm14325, Gm14393,
Gm14401, Gm14443, Gm16253, Gm19426, Gm20422, Gm20441, Gm21992, Gm2381, Gm28047, Gm28539, Gm28778, Gm29427, Gm43720, Gm43738, Gm5141, Gm6871, Gm7008, Gmfg, Gmnn, Gna12, Gna15, Gnaz, Gng7, Golga2, Golgb1,
Golph3l, Golt1b, Gorab, Got1, Gpat2, Gpc2, Gphr, Gpn1, Gpr108, Gpr137c, Gpr139, Gpr180, Gpx3, Gpx4, Gramd2a, Grb2, Grcc10, Grhl2, Grk6, Grn, Grpel1, Gsk3b, Gstm7, Gsto2, Gstt3,
Gtf2e1, Gtf2e2, Gtf3c6, Gtpbp1, Gtpbp3, Gtse1, Gys1, H1f1, H1f2, H2-Ab1, H2-DMb1, H2-Eb1, H2-K1, H2-M3, H2-Q4, H2-Q7, H2ac10, H2ac11, H2ac12, H2ac13, H2ac15, H2ac22, H2ac23, H2ac25, H2ac4,
H2ac6, H2ac7, H2ac8, H2aj, H2ax, H2az1, H2az2, H2bc12, H2bc14, H2bc18, H2bc22, H2bc3, H2bc4, H2bc7, H2bc9, H3-3a, H3c1, H3c2, H4c1, Hagh, Hat1, Haus7, Hbp1, Hdac1, Hdac4,
Hdgfl2, Hdhd5, Hdlbp, Herc2, Herpud1, Hes1, Hes6, Hexim1, Hexim2, Hgs, Hif3a, Hinfp, Hint2, Hip1, Hist1h2ap, Hk2, Hltf, Hlx, Hmg20a, Hmg20b, Hmgb1, Hmgb2, Hmgcr, Hmgcs1, Hmgn2,
Hmgn3, Hmgn5, Hmmr, Hmx1, Hnrnpa0, Hnrnpa1, Hnrnpab, Hnrnpc, Hnrnph2, Hnrnpk, Hnrnpl, Hnrnpll, Hnrnpm, Hnrnpr, Hnrnpul1, Hnrnpul2, Hoga1, Homez, Hook1, Hoxa1, Hoxa7, Hoxa9, Hoxb1, Hoxb13, Hoxb7,
Hoxc12, Hoxd1, Hp1bp3, Hpcal4, Hs3st3b1, Hscb, Hsd17b12, Hsd17b7, Hsf2, Hsp90b1, Hspa14, Hspa5, Hspa8, Hspb6, Hvcn1, Hycc1, Hycc2, Hydin, Hykk, Hyls1, Iars1, Ibtk, Id1, Id2, Idh3g,
Idi1, Ier5, Ier5l, Iffo1, Ifngr1, Ifrd1, Ift140, Ift22, Ift27, Igsf9, Igsf9b, Ik, Il11ra1, Il4i1, Ilf2, Ilf3, Immp1l, Imp3, Imp4, Incenp, Ing1, Ing3, Inka2, Ints11, Ints3,
Ints4, Ints7, Intu, Ip6k1, Ip6k2, Irf8, Isca1, Isca2, Isoc2a, Isoc2b, Ist1, Itprip, Itsn1, Ivd, Ivns1abp, Izumo1, Izumo4, Jarid2, Jmjd6, Jpt1, Jpt2, Jun, Jup, Kank3, Kansl1,
Kansl2, Kat6b, Kat7, Katnal2, Katnb1, Kbtbd8, Kcna1, Kcnab2, Kcnc3, Kcnip2, Kcnn2, Kcnt2, Kctd2, Kctd7, Kdm3a, Kdm4a, Kdm4b, Kdm4d, Kdm6a, Khdc4, Khdrbs2, Khsrp, Kif14, Kif17, Kif18b,
Kif1b, Kif20a, Kif22, Kif24, Kifbp, Kifc1, Kifc5b, Klc4, Klf10, Klf5, Klf9, Klhdc10, Klhl24, Klhl25, Kmt5a, Kmt5c, Kntc1, Kpna4, Kyat3, L2hgdh, L3mbtl2, Lamtor1, Lamtor4, Lancl1, Large1,
Lca5, Lclat1, Lcmt1, Leng8, Leprot, Letm2, Lgals1, Lgmn, Lgr4, Lhx1, Lin37, Lin52, Lix1l, Lman1, Lman2, Lman2l, Lmbr1l, Lmcd1, Lmtk2, Lmtk3, Lnx2, Lonrf1, Lrch4, Lrif1, Lrrc20,
Lrrc28, Lrrc45, Lsm4, Lsm8, Ltbp4, Ltn1, Lypd4, Lyrm7, Lysmd4, Lzic, Lztfl1, M6pr, Maco1, Mad2l2, Maea, Maf1, Magt1, Mamdc4, Maml1, Mamstr, Man1c1, Manf, Map1a, Map2k1, Map2k3,
Map3k11, Map3k12, Map3k14, Map3k3, Map3k9, Map9, Mapk9, Mapre1, Marchf3, Maskbp3, Mat2b, Mavs, Mbd3, Mbip, Mbnl2, Mboat2, Mccc1, Mccc2, Mcm10, Mcm3, Mcm4, Mcm6, Mcm7, Mcm8, Mcu,
Mdc1, Meak7, Mecp2, Med13, Med19, Med21, Med24, Med29, Med30, Med7, Med8, Megf9, Meioc, Meiosin, Metrn, Mettl13, Mettl14, Mettl23, Mettl27, Mfn1, Mgat2, Mid1ip1, Midn, Mief2, Mier1,
Miga2, Mis12, Mkrn1, Mlec, Mlh1, Mlycd, Mmab, Mmut, Mns1, Mnt, Mnx1, Mob3a, Mocs1, Mon1b, Morc2a, Morf4l1, Morf4l2, Morn1, Morn4, Mospd3, Mov10l1, Mpc2, Mphosph8, Mpnd, Mpp2,
Mpp7, Mpv17l, Mpv17l2, Mpzl1, Mre11a, Mroh1, Mrpl18, Mrpl2, Mrpl28, Mrpl32, Mrpl37, Mrpl41, Mrpl46, Mrpl50, Mrpl51, Mrps11, Mrps12, Mrps17, Mrps18b, Mrps9, Mrtfa, Msh2, Msh5, Msmo1, Msrb1,
Mta2, Mtap, Mterf2, Mtfr2, Mthfd1, Mthfd2, Mtmr12, Mtmr14, Mtmr4, Mtor, Mtr, Mtrex, Mtrr, Mttp, Mutyh, Mvb12a, Mvd, Mvk, Mxd1, Mxd4, Mycl, Myh10, Myh14, Myh9, Mylip,
Mymx, Myo10, Myo1e, Myo1h, Mzt1, Naa10, Naa60, Nabp1, Nabp2, Nadk2, Naglu, Nap1l4, Napa, Narf, Nars1, Nasp, Nbr1, Ncapd2, Ncdn, Nck1, Ncoa2, Ndc80, Ndrg4, Ndufa2, Ndufaf2,
Ndufaf8, Ndufb3, Ndufs8, Nek2, Net1, Nf2, Nfatc2ip, Nfe2l1, Nfkbib, Nfya, Nfyc, Ngdn, Nherf1, Nhp2, Nicn1, Nid2, Nipal1, Nipal3, Nktr, Nkx3-1, Nlgn2, Nlk, Nmnat1, Nmt1, Nol6,
Nono, Nop56, Npat, Npc2, Nphp4, Nqo1, Nr2c2, Nr3c2, Nradd, Nrarp, Nrdc, Nrn1l, Nrxn1, Nrxn2, Nsdhl, Nt5m, Nuak2, Nubp2, Nucb1, Nucb2, Nucks1, Nucleolin, Nudc, Nudcd2, Nudt16l1,
Nudt18, Nudt2, Nudt21, Nufip2, Numb, Nup37, Nup42, Nup88, Nusap1, Nxt1, Oard1, Oas1b, Oas1c, Oat, Oaz1, Odad3, Odf2, Odf2l, Ogdh, Ogfod1, Ogg1, Oip5, Olig1, Onecut2, Orai3,
Orc2, Ormdl1, Ormdl2, Os9, Osbp, Osbpl2, Osbpl3, Osbpl9, Oscp1, Osgep, Ostc, Otub2, Otud6b, Oxr1, Oxsr1, P4hb, Pabir2, Pabpn1, Pacsin2, Paf1, Pafah2, Paip2b, Palb2, Pan2, Pank2,
Pard3, Park7, Parp3, Parpbp, Pask, Pate2, Patl2, Pax5, Pax9, Pbx4, Pbxip1, Pcca, Pcdh10, Pcdh17, Pcdh8, Pcf11, Pcif1, Pclaf, Pcna, Pcnt, Pcnx3, Pcsk4, Pcx, Pcyox1l, Pdcd11,
Pdcl, Pde6d, Pdhb, Pdia4, Pdk2, Pdk4, Pdp2, Pdpk1, Pdxp, Peak1, Pebp1, Pef1, Per1, Per2, Pet100, Pex1, Pex7, Pfkfb2, Pfn4, Pgap2, Pgd, Pgk1, Pgp, Phb1, Phc2,
Pheta1, Phf12, Phf5a, Phkg2, Phpt1, Phtf2, Pi4k2a, Pias4, Pif1, Piga, Pigf, Pigm, Pigs, Pigyl, Pih1d1, Pik3c2a, Pik3r3, Pim2, Pimreg, Pin1, Pinlyp, Pip4p1, Pip5k1a, Pip5k1c, Pitrm1,
Pitx2, Pitx3, Piwil2, Pkp4, Pla2g6, Plag1, Plcl1, Plcxd2, Plekhg2, Plgrkt, Plin3, Plin5, Plk1, Pm20d1, Pms1, Pms2, Pnkd, Pnn, Pnpla7, Pnpo, Pnrc2, Poc5, Poglut2, Pogz, Pola1,
Pold2, Polr1d, Polr2i, Polr3k, Pomgnt1, Pou3f3, Ppara, Ppm1a, Ppm1b, Ppm1k, Ppox, Ppp1r10, Ppp1r35, Ppp1r3b, Ppp1r3c, Ppp1r3f, Ppp1r7, Ppp2r5a, Ppp2r5d, Ppp2r5e, Ppp3ca, Ppp4r4, Ppp6r3, Ppwd1, Pqbp1,
Pradc1, Pramel12, Prc1, Prcp, Prdm10, Prdm9, Prkaca, Prkcsh, Prkcz, Prkd2, Prkdc, Prmt5, Proser3, Prpf38b, Prpf40a, Prpf8, Prps1, Prr13, Prr15, Prr19, Prr36, Prrc2a, Psat1, Psma2, Psma3,
Psmb3, Psmc3ip, Psmd3, Psmd4, Psme3ip1, Psph, Ptbp1, Ptma, Ptpdc1, Ptpn13, Ptpn18, Ptprs, Ptrh1, Pwwp2a, Pxmp4, Pycr1, Pycr2, Qars1, Qdpr, Qpctl, Qrsl1, Qtgal, Qtrt2, R3hdm1, Rab11b,
Rab2b, Rab39a, Rab3a, Rab40b, Rab40c, Rab4b, Rab5b, Rab5c, Rab6a, Rab8a, Rabl3, Racgap1, Rad51b, Rad54b, Rad54l, Rad9a, Ralgps1, Raly, Ranbp10, Rap2a, Rassf7, Raver1, Rbbp4, Rbbp7, Rbm14,
Rbm15, Rbm27, Rbm4, Rbm42, Rbm46, Rbm48, Rbm4b, Rbm6, Rbm8a, Rbmx, Rbmx2, Rbmxl2, Rcan1, Rcc2, Rccd1, Rcl1, Rcn3, Rcor1, Rdh5, Rec114, Rec8, Recql, Reep6, Rer1, Rere,
Rfwd3, Rfx1, Rfx5, Rfx7, Rgmb, Rgs9, Rgs9bp, Rhoa, Rhob, Rhof, Rhpn1, Ric8a, Rita1, Rlim, Rmi1, Rmi2, Rmnd5a, Rnd1, Rnf122, Rnf13, Rnf17, Rnf181, Rnf26, Rnf34, Rnf4,
Rnf40, Rnf5, Rnf6, Rnf7, Rnft2, Rogdi, Rp2, Rpa1, Rpa3, Rpain, Rpl10, Rpl13a, Rpl14, Rpl18, Rpl18a, Rpl27, Rpl36a, Rplp0, Rplp1, Rpn2, Rps2, Rps21, Rps5, Rps6ka2, Rps6ka5,
Rpsa, Rpusd1, Rpusd3, Rrbp1, Rreb1, Rrp36, Rrp9, Rsbn1l, Rsph4a, Rspry1, Rsrc2, Rtn4, Rtn4ip1, Rtraf, Rubcn, Rufy1, Rundc3a, Rundc3b, Rusc1, Ruvbl1, Ruvbl2, Rwdd1, Rwdd4a, Sack1d, Sae1,
Sall4, Samtor, Sanbr, Sap30l, Sapcd2, Sarnp, Sars2, Saxo6, Scai, Scamp3, Scd1, Scfd1, Sclt1, Scly, Scoc, Sdf2l1, Sec22a, Sec23b, Sel1l, Selenos, Sema4f, Senp2, Sephs2, Septin2, Serf2,
Sertad1, Sertad2, Sesn2, Sesn3, Set, Setd1b, Setd3, Setd5, Setdb2, Sez6l2, Sf1, Sfpq, Sfxn5, Sgo1, Sgo2, Sgsm1, Sh2d5, Sh3bp1, Sharpin, Shb, Shc1, Shisa7, Shkbp1, Shmt1, Shroom3,
Sigmar1, Sil1, Sin3a, Sirt2, Six6, Slbp, Slc16a10, Slc1a4, Slc1a5, Slc25a19, Slc25a23, Slc25a25, Slc25a28, Slc25a3, Slc25a35, Slc25a36, Slc25a39, Slc25a42, Slc2a6, Slc2a8, Slc30a6, Slc33a1, Slc35b1, Slc38a10, Slc38a9,
Slc39a3, Slc41a1, Slc43a2, Slc46a3, Slc4a8, Slc68a2, Slc7a1, Slf2, Smarcal1, Smc3, Smcr8, Smdt1, Smg7, Smim26, Smndc1, Smoc1, Smpd3, Smyd4, Snap23, Snd1, Snrnp25, Snrnp40, Snrpd2, Snrpf, Snrpg,
Snx11, Snx32, Socs5, Son, Sort1, Sox30, Sox4, Sp1, Sp2, Sp3, Sp4, Sp9, Spag1, Spag5, Spata24, Spc24, Spc25, Spcs2, Sphk2, Spindoc, Spns1, Spring1, Spryd3, Spryd4, Spsb3,
Sptlc2, Srebf1, Srebf2, Srf, Srgap2, Srp9, Srpra, Srsf6, Ss18l2, Ssr3, Ssr4, Stag3, Stard13, Stard4, Stard7, Stard9, Stat3, Stil, Stip1, Stk11, Stk35, Stk40, Stmn1, Ston2, Stpg1,
Strip2, Stt3a, Stx5a, Stx6, Stxbp5l, Sub1, Sufu, Sugt1, Supt20, Swi5, Swsap1, Swt1, Syngr1, Syngr4, Syt1, Syvn1, Szt2, Tacc3, Tada2b, Taf1, Taf13, Taf4b, Taf6l, Tango2, Taok3,
Tarbp2, Tars1, Tars2, Tasor, Tasor2, Tasp1, Tax1bp3, Tbc1d10a, Tbc1d22b, Tbc1d31, Tbccd1, Tbl2, Tbx15, Tbx18, Tcam1, Tceanc2, Tcerg1, Tcf19, Tcf3, Tcp1, Tcta, Tctn3, Tdp1, Tdrkh, Tecpr1,
Tecr, Tedc1, Tef, Tent5b, Tepsin, Terb2, Terf1, Tesk2, Tex101, Tfcp2, Tfrc, Thada, Thap1, Thg1l, Thop1, Ticrr, Tigar, Tigd3, Timm17a, Timm17b, Timm50, Tlcd2, Tle3, Tle4, Tle6,
Tlx3, Tm2d2, Tma7, Tmbim6, Tmco4, Tmco6, Tmeff2, Tmem108, Tmem129, Tmem143, Tmem160, Tmem161a, Tmem167, Tmem179b, Tmem184c, Tmem198, Tmem217, Tmem218, Tmem256, Tmem259, Tmem45a, Tmem50b, Tmem59, Tmem60, Tmem9,
Tmem94, Tmem97, Tmsb15b1, Tmsb15l, Tmtc4, Tmx2, Tnfaip8l1, Tnfrsf9, Tnks, Tnpo2, Tnrc18, Tnrc6b, Tnrc6c, Toe1, Tom1l2, Tomm40, Tomm40l, Tomm70a, Top2a, Top2b, Top3a, Tox4, Tpcn1, Tpcn2, Tpd52l2,
Tpp2, Tpra1, Tprg1l, Tprn, Tpx2, Traf2, Traf7, Traip, Trap1a, Trappc11, Trappc6a, Trim17, Trim26, Trim35, Trim45, Trim68, Triobp, Trip4, Triqk, Trmt10a, Trmt1l, Trmt6, Trnt1, Troap, Trp53bp1,
Tsacc, Tsnaxip1, Tspan3, Tspan33, Tspyl2, Tssc4, Ttbk2, Ttc1, Ttc16, Ttc41, Ttc9c, Ttf2, Ttk, Ttll10, Ttll5, Ttyh3, Tuba1a, Tuba3a, Tubb4b, Tulp3, Tusc2, Txlng, Txn2, Txndc16, Txnip,
Txnrd1, Tysnd1, Uaca, Ubald2, Ubap1, Ubap2, Ubb, Ube2c, Ube2f, Ube2i, Ube2s, Ube2t, Ube4b, Ubn1, Ubp1, Ufd1, Ufsp1, Ugp2, Uhrf1, Ulk4, Umad1, Ung, Upf2, Upk3a, Uqcc5,
Usf3, Usp1, Usp22, Usp5, Utp11, Uvrag, Vamp1, Vasn, Vbp1, Vcl, Vcp, Vezt, Virma, Vma22, Vps26b, Vps35, Vrk3, Wars1, Wasf2, Wbp1, Wbp11, Wbp1l, Wbp2, Wdcp, Wdr19,
Wdr25, Wdr3, Wdr47, Wdr53, Wdr59, Wdr62, Wdr89, Wee1, Wfs1, Whamm, Whr1, Wipi1, Wrap73, Wwp1, Xab2, Xbp1, Xpo1, Xrcc1, Xrcc3, Xrcc4, Xrra1, Ybx1, Ybx2, Yif1a, Yju2,
Yju2b, Ypel2, Ywhaq, Zbtb11, Zbtb20, Zbtb3, Zbtb32, Zbtb40, Zbtb5, Zbtb7a, Zbtb8b, Zbtb8os, Zbtb9, Zc2hc1a, Zc3h6, Zcchc14, Zcchc17, Zcchc2, Zdhhc12, Zdhhc16, Zdhhc24, Zdhhc5, Zdhhc9, Zfand2a, Zfand4,
Zfp1004, Zfp1005, Zfp1006, Zfp1008, Zfp101, Zfp119b, Zfp120, Zfp128, Zfp143, Zfp157, Zfp189, Zfp207, Zfp345, Zfp367, Zfp386, Zfp39, Zfp40, Zfp46, Zfp472, Zfp473, Zfp513, Zfp526, Zfp563, Zfp574, Zfp597,
Zfp617, Zfp68, Zfp687, Zfp689, Zfp691, Zfp74, Zfp747, Zfp773, Zfp788, Zfp808, Zfp809, Zfp81, Zfp810, Zfp811, Zfp820, Zfp825, Zfp866, Zfp868, Zfp871, Zfp935, Zfp936, Zfp938, Zfp941, Zfp950, Zfp952,
Zfp956, Zfp958, Zfp959, Zfp960, Zfp961, Zfp972, Zfp975, Zfp998, Zfpl1, Zfyve21, Zfyve26, Zic3, Zik1, Zkscan5, Zmat2, Zmym6, Zmynd8, Znrf2, Zranb1, Zranb3, Zscan2, Zscan20, Zswim1, Zswim3, Zswim4,
Zwint

Transcription factor: Nfyb (nuclear transcription factor-Y beta)
